Phenotype: abnormal vertebral articular process morphology
Species: Mus musculus
Database: Mouse Genome Informatics, Mammalian Phenotype annotations of single-gene genotypes
Description: any structural anomaly of the bilateral flat projections that arise from the junctions of the pedicles and laminae
Identifier: MP:0004602
Parent terms: is a abnormal vertebral arch morphology

Genes whose perturbation gives this phenotype (2):
- Tbx6 (T-box 6): Tbx6<rv>/Tbx6<rv> PMID:4073528
- Mecom (MDS1 and EVI1 complex locus): Mecom<tm1Aspe>/Mecom<tm1Aspe> PMID:24316420
